Organism: Canis lupus familiaris
Source: Gene Ontology annotations
Aspect: biological process
Evidence codes: IEA electronic annotation

Genes annotated directly: involved in, IEA (5):
- ENPP7 (ectonucleotide pyrophosphatase/phosphodiesterase 7)
- PLA2G6 (phospholipase A2 group VI)
- PRKCD (protein kinase C delta)
- SIRT3 (sirtuin 3)
- SPHK2 (sphingosine kinase 2)

GO term: positive regulation of ceramide biosynthetic process
Any process that activates or increases the frequency, rate or extent of ceramide biosynthetic process.
Identifier: GO:2000304
Synonyms: positive regulation of ceramide anabolism; positive regulation of ceramide biosynthesis; positive regulation of ceramide formation; positive regulation of ceramide synthesis
Parent terms: is a positive regulation of sphingolipid biosynthetic process; is a regulation of ceramide biosynthetic process
Regulates: positively regulates ceramide biosynthetic process
